Organism: Danio rerio
Source: FishEnrichr library Phenotype GeneRIF Predicted zscore
Set type: genes predicted for the term from their co-expression with genes already linked to it

Genes (65):
foxi3a, dkk1b, gata2a, dpysl3, lft2, pitx3, otpb, bdh2, nxph1, efnb2b, tbx2b, scrt2, opn1sw2, kcnn1b, evx2, sox4a, six6b, tox, slc12a10.2, sox5, pax6a, shox2, rhbg, tet3, inab,
isl2a, npas4a, tbx2a, fezf2, irx4a, gcm2, isl1a, rax, pax6b, vsx2, robo2, bhlhe22, calb2b, six3b, ptmab, pou3f2b, six3a, ncam1a, ewsr1a, sox4b, asic4b, six7, otpa, tcf7l2, hmx1,
mab21l1, gbx2, sox32, smarcd3b, meis3, fus, cdh2, otx2b, tfap2a, cacna1aa, nr2f1a, nr2f2, msgn1, asic4a, shox

Gene set: forebrain cell migration
